Cell type: Cancer stem cell, Undefined, Neuroblastoma
Species: Homo sapiens
Database: CellMarker 2.0
Papers: XAV939 inhibits the stemness and migration of neuroblastoma cancer stem cells via repression of tankyrase 1. International journal of oncology 2014 (PMID 24789807)
Tissue: Undefined
Condition: Neuroblastoma

Marker genes (1):
- PROM1 (prominin 1): reported as CD133; experiment (PMID 24789807)
